Corneal intraepithelial dyskeratosis-palmoplantar hyperkeratosis-laryngeal dyskeratosis syndrome
Homo sapiens, Orphanet rare diseases and associated genes

A rare opthalmic disorder characterized by corneal opacification and dyskeratosis (which may cause visual impairment), associated with systemic features including palmoplantar hyperkeratosis, laryngeal dyskeratosis, pruritic hyperkeratotic scars, chronic rhintis, dyshidrosis and/or nail thickening.

Identifier: ORPHA:352662
Parent terms: is a Autosomal dominant disease with diffuse palmoplantar keratoderma as a major feature; is a Genetic superficial corneal dystrophy; is a Superficial corneal dystrophy

Associated genes (1):
- NLRP1 (NLR family pyrin domain containing 1): disease-causing germline mutation(s), PMID:23349227
